Organism: Rattus norvegicus
Source: Gene Ontology annotations
Aspect: biological process
Evidence codes: ISO sequence orthology

Genes annotated directly (1):
- Igf2bp1 (insulin-like growth factor 2 mRNA binding protein 1): acts upstream of or within, ISO

GO term: pallium cell proliferation in forebrain
The multiplication or reproduction of pallium cells in the forebrain, resulting in the expansion of the cell population.
Identifier: GO:0022013
Parent terms: is a cell proliferation in forebrain; part of pallium development
